Organism: Mus musculus
Source: Alliance of Genome Resources curated wild-type expression (part 3 of 3)
Aspect: anatomical structure

Genes expressed here, continued:
- Klhl7: (TS23, RNA in situ) PMID:21267068
- Trpv1: (TS23, RNA in situ) PMID:21267068
- Zfp663: (TS23, RNA in situ) PMID:21267068
- Gdf6: (TS23, RNA in situ) PMID:21267068
- Spry4: (TS23, RNA in situ) PMID:21267068
- Camk2d: (TS23, RNA in situ) PMID:21267068
- Plekha4: (TS23, RNA in situ) PMID:21267068
- Dnase2b: (TS23, RNA in situ) PMID:21267068
- Ctnna2: (TS23, RNA in situ) PMID:21267068
- Gstm5: (TS23, RNA in situ) PMID:21267068
- Erc2: (TS23, RNA in situ) PMID:21267068
- Clcn2: (TS23, RNA in situ) PMID:21267068
- Dync1i1 (dynein cytoplasmic 1 intermediate chain 1): (TS23, RNA in situ) PMID:21267068
- Adgrg1: (TS23, RNA in situ) PMID:21267068
- Samd7: (TS23, RNA in situ) PMID:21267068
- Epb41l4a: (TS23, RNA in situ) PMID:21267068
- Nfasc: (TS23, RNA in situ) PMID:21267068
- Id2: (TS17, RNA in situ) PMID:8989524
- Nefl: (TS23, RNA in situ) PMID:21267068
- Tuba3b: (TS23, RNA in situ) PMID:21267068
- Runx3: (TS17, immunohistochemistry) PMID:11731260
- Stambpl1: (TS23, RNA in situ) PMID:21267068
- Sgcb (sarcoglycan, beta (dystrophin-associated glycoprotein)): (TS23, RNA in situ) PMID:21267068
- D930030O05Rik: (TS23, RNA in situ) PMID:21267068
- Shoc2: (TS23, RNA in situ) PMID:21267068
- Echdc2: (TS23, RNA in situ) PMID:21267068
- B230354K17Rik: (TS23, RNA in situ) PMID:21267068
- Gprin1: (TS21, RNA in situ) PMID:18729205; (TS18, RNA in situ) PMID:18729205; 2 more
- Serpina3n: (TS23, RNA in situ) PMID:21267068
- Foxs1 (forkhead box S1): (TS19, knock-in reporter) PMID:15872002
- Mir669a-6: (TS23, RNA in situ) PMID:21267068
- Ncoa2: (TS23, RNA in situ) PMID:21267068
- Pde4dip: (TS23, RNA in situ) PMID:21267068
- Ncbp2as2: (TS23, RNA in situ) PMID:21267068
- Stx12 (syntaxin 12): (TS23, RNA in situ) PMID:21267068
- Rab39b: (TS23, RNA in situ) PMID:21267068
- Mtmr7: (TS23, RNA in situ) PMID:21267068
- L3mbtl1: (TS23, RNA in situ) PMID:21267068
- Nsg1: (TS23, RNA in situ) PMID:21267068
- 1810055G02Rik (RIKEN cDNA 1810055G02 gene): (TS23, RNA in situ) PMID:21267068
- Slc9a6: (TS23, RNA in situ) PMID:21267068
- Mapk8ip2: (TS23, RNA in situ) PMID:21267068
- Ccdc148: (TS23, RNA in situ) PMID:21267068
- Acbd5: (TS23, RNA in situ) PMID:21267068
- Rusc1: (TS23, RNA in situ) PMID:21267068
- Kcnc4: (TS23, RNA in situ) PMID:21267068
- Yaf2: (TS23, RNA in situ) PMID:21267068
- Gm5577: (TS23, RNA in situ) PMID:21267068
- Celsr3: (TS23, RNA in situ) PMID:21267068
- Tmem176a (transmembrane protein 176A): (TS23, RNA in situ) PMID:21267068
- Pde10a: (TS23, RNA in situ) PMID:21267068
- Zbtb7c: (TS23, RNA in situ) PMID:21267068
- Stra6 (stimulated by retinoic acid gene 6): (TS23, RNA in situ) PMID:21267068
- Fgd3: (TS23, RNA in situ) PMID:21267068
- Tbpl1: (TS23, RNA in situ) PMID:21267068
- Cyp26a1: (TS17, RNA in situ) PMID:17047027
- Mir297-1: (TS23, RNA in situ) PMID:21267068
- Dynll2: (TS23, RNA in situ) PMID:21267068
- Arid5a: (TS23, RNA in situ) PMID:21267068
- Galnt9: (TS23, RNA in situ) PMID:21267068
- Cdhr1: (TS23, RNA in situ) PMID:21267068
- Carns1: (TS23, RNA in situ) PMID:21267068
- Proser2: (TS23, RNA in situ) PMID:21267068
- Hspa2: (TS23, RNA in situ) PMID:21267068
- Prokr1: (TS23, RNA in situ) PMID:21267068
- Apex1: (TS23, RNA in situ) PMID:21267068
- Zfp60: (TS23, RNA in situ) PMID:21267068
- Map7: (TS23, RNA in situ) PMID:21267068
- 2310065F04Rik: (TS23, RNA in situ) PMID:21267068
- Map7d1: (TS23, RNA in situ) PMID:21267068
- 4732414G09Rik: (TS23, RNA in situ) PMID:21267068
- Ankrd6: (TS23, RNA in situ) PMID:21267068
- Plxna4: (TS23, RNA in situ) PMID:21267068
- Cabp4: (TS23, RNA in situ) PMID:21267068
- Ipo13: (TS23, RNA in situ) PMID:21267068
- Sgsm3: (TS23, RNA in situ) PMID:21267068
- Rnmt: (TS23, RNA in situ) PMID:21267068
- Hey2: (TS23, RNA in situ) PMID:21267068
- Coro2a: (TS23, RNA in situ) PMID:21267068
- Mapk11: (TS23, RNA in situ) PMID:21267068
- Mir669a-2: (TS23, RNA in situ) PMID:21267068
- Pam: (TS23, RNA in situ) PMID:21267068
- 4732419C18Rik: (TS23, RNA in situ) PMID:21267068
- Il1rapl1: (TS23, RNA in situ) PMID:21267068
- Nipsnap1: (TS23, RNA in situ) PMID:21267068
- 4833439L19Rik: (TS23, RNA in situ) PMID:21267068
- Adarb2: (TS23, RNA in situ) PMID:21267068
- Shc2: (TS23, RNA in situ) PMID:21267068
- Abtb1: (TS23, RNA in situ) PMID:21267068
- Iqsec3: (TS23, RNA in situ) PMID:21267068
- Mt3: (TS23, RNA in situ) PMID:21267068
- Ctxn1: (TS23, RNA in situ) PMID:21267068
- Poc5: (TS23, RNA in situ) PMID:21267068
- Pnisr: (TS23, RNA in situ) PMID:21267068
- Tusc3: (TS23, RNA in situ) PMID:21267068
- Crocc2: (TS23, RNA in situ) PMID:21267068
- Klhl34: (TS23, RNA in situ) PMID:21267068
- Ephx1 (epoxide hydrolase 1, microsomal): (TS23, RNA in situ) PMID:21267068
- Ncoa6: (TS23, RNA in situ) PMID:21267068
- Stmn1: (TS23, RNA in situ) PMID:21267068
- Bbln: (TS23, RNA in situ) PMID:21267068
- Zfp811: (TS23, RNA in situ) PMID:21267068
- Lrrn3: (TS23, RNA in situ) PMID:21267068; (TS17, RNA in situ) PMID:18848646
- Ndel1: (TS23, RNA in situ) PMID:21267068
- Mboat7: (TS23, RNA in situ) PMID:21267068
- Pxt1: (TS23, RNA in situ) PMID:21267068
- Apbb1: (TS23, RNA in situ) PMID:21267068
- Bdh1: (TS23, RNA in situ) PMID:21267068
- Clcn7: (TS23, RNA in situ) PMID:21267068
- Nrsn1: (TS23, RNA in situ) PMID:21267068
- Ptpn3 (protein tyrosine phosphatase, non-receptor type 3): (TS23, RNA in situ) PMID:21267068
- Mir324: (TS23, RNA in situ) PMID:21267068
- Prnp: (TS23, RNA in situ) PMID:21267068
- 9330169B04Rik: (TS23, RNA in situ) PMID:21267068
- Ssbp2: (TS23, RNA in situ) PMID:21267068
- Rap1gds1: (TS23, RNA in situ) PMID:21267068
- Pappa2: (TS23, RNA in situ) PMID:21267068
- Creb3: (TS23, RNA in situ) PMID:21267068
- Mgat4b: (TS23, RNA in situ) PMID:21267068
- Atf5: (TS23, RNA in situ) PMID:21267068
- Arfgef3: (TS23, RNA in situ) PMID:21267068
- Cdk5r2: (TS23, RNA in situ) PMID:21267068
- Ctif: (TS23, RNA in situ) PMID:21267068
- Ckap5: (TS23, RNA in situ) PMID:21267068
- Ghitm: (TS23, RNA in situ) PMID:21267068
- Dok4: (TS23, RNA in situ) PMID:21267068
- Sema4g: (TS23, RNA in situ) PMID:21267068
- Snapc3: (TS23, RNA in situ) PMID:21267068
- Gm5094: (TS23, RNA in situ) PMID:21267068
- Cyp51: (TS23, RNA in situ) PMID:21267068
- Wasf3: (TS23, RNA in situ) PMID:21267068
- Cops5: (TS23, RNA in situ) PMID:21267068
- Hpcal1: (TS23, RNA in situ) PMID:21267068
- Gpd1l: (TS23, RNA in situ) PMID:21267068
- Heatr5a: (TS23, RNA in situ) PMID:21267068
- Uchl1 (ubiquitin carboxy-terminal hydrolase L1): (TS23, RNA in situ) PMID:21267068
- Nt5c3: (TS23, RNA in situ) PMID:21267068
- Cdr1os (cerebellar degeneration related antigen 1, opposite strand): (TS23, RNA in situ) PMID:21267068
- Hras: (TS23, RNA in situ) PMID:21267068
- Myo18a: (TS23, RNA in situ) PMID:21267068
- Por (cytochrome p450 oxidoreductase): (TS23, RNA in situ) PMID:21267068
- Srp14: (TS23, RNA in situ) PMID:21267068
- Ppp2r2b: (TS23, RNA in situ) PMID:21267068
- Lpar2: (TS23, RNA in situ) PMID:21267068
- Ppp6r2: (TS23, RNA in situ) PMID:21267068
- Atp1b1: (TS23, RNA in situ) PMID:21267068
- Camk2b: (TS23, RNA in situ) PMID:21267068
- Frmd4a (FERM domain containing 4A): (TS23, RNA in situ) PMID:21267068
- Ackr1: (TS23, RNA in situ) PMID:21267068
- Timm8b: (TS23, RNA in situ) PMID:21267068
- Lrp11: (TS23, RNA in situ) PMID:21267068
- Cycs: (TS23, RNA in situ) PMID:21267068
- Gm10340: (TS23, RNA in situ) PMID:21267068
- Map1lc3a: (TS23, RNA in situ) PMID:21267068
- Hecw1: (TS23, RNA in situ) PMID:21267068
- Scn2b: (TS23, RNA in situ) PMID:21267068
- Kcnmb4: (TS23, RNA in situ) PMID:21267068
- Dctn5: (TS23, RNA in situ) PMID:21267068
- Ubr5: (TS23, RNA in situ) PMID:21267068
- Kifap3: (TS23, RNA in situ) PMID:21267068
- Iglon5: (TS23, RNA in situ) PMID:21267068
- Tmtc2: (TS23, RNA in situ) PMID:21267068
- Tfap2b: (TS21, RNA in situ) PMID:15253936
- Arhgap21: (TS23, RNA in situ) PMID:21267068
- Zfp385a: (TS23, RNA in situ) PMID:21267068
- Rgmb: (TS22, RNA in situ) PMID:15053976
- Dcun1d4 (defective in cullin neddylation 1 domain containing 4): (TS23, RNA in situ) PMID:21267068
- Acsl1: (TS23, RNA in situ) PMID:21267068
- Amer2: (TS23, RNA in situ) PMID:21267068
- Evx2: (TS23, RNA in situ) PMID:21267068
- Polb: (TS23, RNA in situ) PMID:21267068
- Ppme1: (TS23, RNA in situ) PMID:21267068
- Mmp24: (TS23, RNA in situ) PMID:21267068
- Cxxc4: (TS23, RNA in situ) PMID:21267068
- Kcnj14: (TS23, RNA in situ) PMID:21267068
- Slc35e1: (TS23, RNA in situ) PMID:21267068
- Tbce: (TS23, RNA in situ) PMID:21267068
- Arl4c: (TS23, RNA in situ) PMID:21267068
- Tmem33: (TS23, RNA in situ) PMID:21267068
- Palm3: (TS23, RNA in situ) PMID:21267068
- Ap3b2 (adaptor-related protein complex 3, beta 2 subunit): (TS23, RNA in situ) PMID:21267068; (TS22, RNA in situ) PMID:7671305
- Unc13a: (TS23, RNA in situ) PMID:21267068
- 4930599N23Rik: (TS23, RNA in situ) PMID:21267068
- Fam171a1: (TS23, RNA in situ) PMID:21267068
- Stmn2: (TS23, RNA in situ) PMID:21267068
- Pfkp: (TS23, RNA in situ) PMID:21267068
- Kif1a: (TS23, RNA in situ) PMID:21267068
- Gpr162: (TS23, RNA in situ) PMID:21267068
- Jak1: (TS23, RNA in situ) PMID:21267068
- Spred3: (TS23, RNA in situ) PMID:21267068
- Cdh8: (TS23, RNA in situ) PMID:21267068
- Mapt: (TS23, RNA in situ) PMID:21267068
- Abcb9: (TS23, RNA in situ) PMID:21267068
- Elfn1: (TS23, RNA in situ) PMID:21267068
- Dennd6b: (TS23, RNA in situ) PMID:21267068
- Ablim3: (TS23, RNA in situ) PMID:21267068
- Ttc41: (TS23, RNA in situ) PMID:21267068
- Mir574: (TS23, RNA in situ) PMID:21267068
- Inpp4a: (TS23, RNA in situ) PMID:21267068
- Lamp1: (TS23, RNA in situ) PMID:21267068
- Adam11: (TS23, RNA in situ) PMID:21267068
- Aktip: (TS23, RNA in situ) PMID:21267068
- Bex2: (TS23, RNA in situ) PMID:21267068
- Hprt1: (TS23, RNA in situ) PMID:21267068
- Ntrk1: (TS21, immunohistochemistry) PMID:10207144; (TS17, RNA in situ) PMID:18848646; 1 more
- BC061237: (TS23, RNA in situ) PMID:21267068
- Sergef: (TS23, RNA in situ) PMID:21267068
- Tjp1: (TS23, RNA in situ) PMID:21267068
- Ints15: (TS23, RNA in situ) PMID:21267068
- Mir300: (TS23, RNA in situ) PMID:21267068
- Gata3 (GATA binding protein 3): (TS21, RNA in situ) PMID:15253936
- Ppp2r5b (protein phosphatase 2, regulatory subunit B', beta): (TS23, RNA in situ) PMID:21267068
- Rgl2: (TS23, RNA in situ) PMID:21267068
- Pgm2l1 (phosphoglucomutase 2-like 1): (TS23, RNA in situ) PMID:21267068
- Rassf4 (Ras association (RalGDS/AF-6) domain family member 4): (TS23, RNA in situ) PMID:21267068
- Mir669a-3: (TS23, RNA in situ) PMID:21267068
- Uchl4: (TS23, RNA in situ) PMID:21267068
- Pcdhb19: (TS23, RNA in situ) PMID:21267068
- Agpat5: (TS23, RNA in situ) PMID:21267068
- Phyh: (TS23, RNA in situ) PMID:21267068
- Dusp1: (TS23, RNA in situ) PMID:21267068
- Plekha1: (TS23, RNA in situ) PMID:21267068
- Exd2: (TS23, RNA in situ) PMID:21267068
- Stau2: (TS23, RNA in situ) PMID:21267068
- Pja2: (TS23, RNA in situ) PMID:21267068
- Gprasp2: (TS23, RNA in situ) PMID:21267068
- Zhx3: (TS23, RNA in situ) PMID:21267068
- Lad1: (TS23, RNA in situ) PMID:21267068
- Cadm3: (TS23, RNA in situ) PMID:21267068
- Ncam1: (TS23, RNA in situ) PMID:21267068
- Akap11: (TS23, RNA in situ) PMID:21267068
- Atp6v1f: (TS23, RNA in situ) PMID:21267068
- Ccpg1: (TS23, RNA in situ) PMID:21267068
- Htr3a: (TS23, RNA in situ) PMID:21267068; (TS21, RNA in situ) PMID:15253936
- Rnpc3: (TS23, RNA in situ) PMID:21267068
- Klhl28: (TS23, RNA in situ) PMID:21267068
- S100a7a: (TS23, RNA in situ) PMID:21267068
- Washc5: (TS23, RNA in situ) PMID:21267068
- Mxra7: (TS23, RNA in situ) PMID:21267068
- Nob1: (TS23, RNA in situ) PMID:21267068
- Zwint (ZW10 interactor): (TS23, RNA in situ) PMID:21267068
- Caskin1: (TS23, RNA in situ) PMID:21267068
- Chrna3: (TS23, RNA in situ) PMID:21267068
- Grin1 (glutamate receptor, ionotropic, NMDA1 (zeta 1)): (TS23, RNA in situ) PMID:21267068
- Lrrc8d: (TS23, RNA in situ) PMID:21267068
- Hmox2: (TS23, RNA in situ) PMID:21267068
- Tprg1l: (TS23, RNA in situ) PMID:21267068
- Stat3: (TS23, RNA in situ) PMID:21267068
- Cyp2j6: (TS23, RNA in situ) PMID:21267068
- Ndufv3: (TS23, RNA in situ) PMID:21267068
- Nicn1: (TS23, RNA in situ) PMID:21267068
- Stmn3: (TS23, RNA in situ) PMID:21267068
- Ddhd1: (TS23, RNA in situ) PMID:21267068
- Tmem14c: (TS23, RNA in situ) PMID:21267068
- Bbs9: (TS23, RNA in situ) PMID:21267068
- Cltb: (TS23, RNA in situ) PMID:21267068
- Wdfy3: (TS23, RNA in situ) PMID:21267068
- Gsk3b: (TS23, RNA in situ) PMID:21267068
- Bambi: (TS23, RNA in situ) PMID:21267068
- Cpne4: (TS23, RNA in situ) PMID:21267068
- Atp6v1a: (TS23, RNA in situ) PMID:21267068
- Rb1cc1: (TS23, RNA in situ) PMID:21267068
- Atp6v0e2: (TS23, RNA in situ) PMID:21267068
- Snhg11 (small nucleolar RNA host gene 11): (TS23, RNA in situ) PMID:21267068
- Crbn: (TS23, RNA in situ) PMID:21267068
- Mpp3: (TS23, RNA in situ) PMID:21267068
- Cd200: (TS23, RNA in situ) PMID:21267068
- 5830411J07Rik (RIKEN cDNA 5830411J07 gene): (TS23, RNA in situ) PMID:21267068
- Syt9: (TS23, RNA in situ) PMID:21267068
- Gap43: (TS23, RNA in situ) PMID:21267068
- Dhx9: (TS23, RNA in situ) PMID:21267068
- Nova2: (TS23, RNA in situ) PMID:21267068
- Tecr: (TS23, RNA in situ) PMID:21267068
- Ralgds: (TS23, RNA in situ) PMID:21267068
- Arl5a: (TS23, RNA in situ) PMID:21267068
- Actr1a: (TS23, RNA in situ) PMID:21267068
- Zfp7: (TS23, RNA in situ) PMID:21267068
- Rundc3a: (TS23, RNA in situ) PMID:21267068
- Spire2: (TS23, RNA in situ) PMID:21267068
- Ephb3: (TS23, RNA in situ) PMID:21267068
- Pepd: (TS23, RNA in situ) PMID:21267068
- P2rx3: (TS23, RNA in situ) PMID:21267068; (TS19, immunohistochemistry) PMID:12351197; 3 more
- Gm2824: (TS23, RNA in situ) PMID:21267068
- Pak1: (TS23, RNA in situ) PMID:21267068
- Plagl2: (TS17, RNA in situ) PMID:16193498
- Syt13: (TS23, RNA in situ) PMID:21267068
- Carmil3: (TS23, RNA in situ) PMID:21267068
- Fads3: (TS23, RNA in situ) PMID:21267068
- Flywch1 (FLYWCH-type zinc finger 1): (TS23, RNA in situ) PMID:21267068
- Samd14: (TS23, RNA in situ) PMID:21267068
- Sh3rf2: (TS23, RNA in situ) PMID:21267068
- Mapk7: (TS23, RNA in situ) PMID:21267068
- Shf: (TS23, RNA in situ) PMID:21267068
- Etnk1: (TS23, RNA in situ) PMID:21267068
- Mir138-1: (TS23, RNA in situ) PMID:21267068
- Hars1: (TS23, RNA in situ) PMID:21267068
- Myo5a: (TS23, RNA in situ) PMID:21267068
- Syt2: (TS23, RNA in situ) PMID:21267068
- Slc27a1: (TS23, RNA in situ) PMID:21267068
- Fkbp15: (TS23, RNA in situ) PMID:21267068
- Ccdc184: (TS23, RNA in situ) PMID:21267068
- Sucla2: (TS23, RNA in situ) PMID:21267068
- Cse1l: (TS23, RNA in situ) PMID:21267068
- Mamld1: (TS23, RNA in situ) PMID:21267068
- Gba2: (TS23, RNA in situ) PMID:21267068
- Dgka: (TS23, RNA in situ) PMID:21267068
- Neurog2: (TS17, RNA in situ) PMID:9000438
- Dock10: (TS23, RNA in situ) PMID:21267068
- Mospd1: (TS23, RNA in situ) PMID:21267068
- Dubr: (TS23, RNA in situ) PMID:21267068
- Dync1i2: (TS23, RNA in situ) PMID:21267068
- Atp8a1: (TS23, RNA in situ) PMID:21267068
- Grk3 (G protein-coupled receptor kinase 3): (TS23, RNA in situ) PMID:21267068
- Ttc3: (TS21, RNA in situ) PMID:10473140
- Rab2b: (TS23, RNA in situ) PMID:21267068
- Klc1: (TS23, RNA in situ) PMID:21267068
- Rala: (TS23, RNA in situ) PMID:21267068
- Klhl24: (TS23, RNA in situ) PMID:21267068
- Drgx: (TS23, RNA in situ) PMID:19598127
- Ide: (TS23, RNA in situ) PMID:21267068
- Vps33a (VPS33A CORVET/HOPS core subunit): (TS23, RNA in situ) PMID:21267068
- Hcn3: (TS23, RNA in situ) PMID:21267068
- Zdhhc2: (TS23, RNA in situ) PMID:21267068
- Dvl1: (TS23, RNA in situ) PMID:21267068
- Akirin1: (TS23, RNA in situ) PMID:21267068
- Rab6a: (TS23, RNA in situ) PMID:21267068
- Arl8a: (TS23, RNA in situ) PMID:21267068
- Rbfox1: (TS23, RNA in situ) PMID:21267068
- Hgs: (TS23, RNA in situ) PMID:21267068
- Foxg1: (TS23, RNA in situ) PMID:21267068
- Atxn2: (TS23, RNA in situ) PMID:21267068
- Stx7: (TS23, RNA in situ) PMID:21267068
- Pithd1: (TS23, RNA in situ) PMID:21267068
- Plekha2: (TS23, RNA in situ) PMID:21267068
- Art3: (TS23, RNA in situ) PMID:21267068
- Smap2: (TS23, RNA in situ) PMID:21267068
- Zcchc18: (TS23, RNA in situ) PMID:21267068
- Cacng5: (TS23, RNA in situ) PMID:21267068
- Sh3glb2: (TS23, RNA in situ) PMID:21267068
- Lhfpl5: (TS27, knock-in reporter) PMID:17876667
- Dusp26: (TS23, RNA in situ) PMID:21267068
- Pwwp3a: (TS23, RNA in situ) PMID:21267068
- Rmp64 (ribonuclease MRP subunit p64): (TS23, RNA in situ) PMID:21267068
- Lin7a: (TS23, RNA in situ) PMID:21267068
- Wnk2: (TS23, RNA in situ) PMID:21267068
- Kcnt1: (TS23, RNA in situ) PMID:21267068
- Atp2b2: (TS23, RNA in situ) PMID:21267068
- Prkce: (TS23, RNA in situ) PMID:21267068
- Aak1: (TS23, RNA in situ) PMID:21267068
- Scg5: (TS23, RNA in situ) PMID:21267068
- Mir669a-7: (TS23, RNA in situ) PMID:21267068
- Nnat: (TS17, RNA in situ) PMID:7556909; (TS23, RNA in situ) PMID:21267068
- Syt1: (TS23, RNA in situ) PMID:21267068
- Insig1: (TS23, RNA in situ) PMID:21267068
- Stx16: (TS23, RNA in situ) PMID:21267068
- Agtpbp1: (TS23, RNA in situ) PMID:21267068
- Ap2a1: (TS23, RNA in situ) PMID:21267068
- Hoxa2: (TS17, RNA in situ) PMID:26303204
- Map7d2: (TS23, RNA in situ) PMID:21267068
- Kif2a: (TS23, RNA in situ) PMID:21267068
- Nhlh1: (TS23, RNA in situ) PMID:21267068
- Tspan7: (TS23, RNA in situ) PMID:21267068
- Dcps: (TS23, RNA in situ) PMID:21267068
- Alkbh8: (TS23, RNA in situ) PMID:21267068
- Cerk: (TS23, RNA in situ) PMID:21267068
- Morn4: (TS23, RNA in situ) PMID:21267068
- Ilf2: (TS23, RNA in situ) PMID:21267068
- Tm7sf2: (TS23, RNA in situ) PMID:21267068
- Ciapin1 (cytokine induced apoptosis inhibitor 1): (TS23, RNA in situ) PMID:21267068
- Pcdha7: (TS23, RNA in situ) PMID:21267068
- Clip2: (TS23, RNA in situ) PMID:21267068
- Ywhah: (TS23, RNA in situ) PMID:21267068
- Tle4: (TS22, RNA in situ) PMID:8892234; (TS23, RNA in situ) PMID:21267068
- Lrrc24: (TS17, RNA in situ) PMID:18848646
- Snca: (TS24, immunohistochemistry) PMID:19885730; (TS26, immunohistochemistry) PMID:19885730; 3 more
- Psip1: (TS23, RNA in situ) PMID:21267068
- Tspyl4: (TS23, RNA in situ) PMID:21267068
- Kcnip1: (TS23, RNA in situ) PMID:21267068
- Lrfn1 (leucine rich repeat and fibronectin type III domain containing 1): (TS17, RNA in situ) PMID:18848646
- Dmtn: (TS23, RNA in situ) PMID:21267068
- Gdi1: (TS23, RNA in situ) PMID:21267068
- Synpr: (TS23, RNA in situ) PMID:21267068
- Kctd16: (TS23, RNA in situ) PMID:21267068
- Acsl4: (TS23, RNA in situ) PMID:21267068
- Crebzf: (TS23, RNA in situ) PMID:21267068
- Gpatch3: (TS23, RNA in situ) PMID:21267068
- Eif2b1: (TS23, RNA in situ) PMID:21267068
- Samd10: (TS23, RNA in situ) PMID:21267068
- Cplx1: (TS23, RNA in situ) PMID:21267068
- Rtl8c: (TS23, RNA in situ) PMID:21267068
- Prph: (TS17, RNA in situ) PMID:16236524
- Bicd1: (TS23, RNA in situ) PMID:21267068
- Hdac10: (TS23, RNA in situ) PMID:21267068
- Mir654: (TS23, RNA in situ) PMID:21267068
- Chml: (TS23, RNA in situ) PMID:21267068
- Islr2: (TS17, RNA in situ) PMID:18848646
- Pgap4: (TS23, RNA in situ) PMID:21267068
- Ttc19 (tetratricopeptide repeat domain 19): (TS23, RNA in situ) PMID:21267068
- Kcna6: (TS23, RNA in situ) PMID:21267068
- Bltp2: (TS23, RNA in situ) PMID:21267068
- Fbxo9: (TS23, RNA in situ) PMID:21267068
- L1cam: (TS23, RNA in situ) PMID:21267068
- Jak2: (TS23, RNA in situ) PMID:21267068
- Frmd5: (TS23, RNA in situ) PMID:21267068
- Kctd8 (potassium channel tetramerisation domain containing 8): (TS23, RNA in situ) PMID:21267068
- Acss2: (TS23, RNA in situ) PMID:21267068
- Fam89a: (TS23, RNA in situ) PMID:21267068
- Fscn1: (TS17, RNA in situ) PMID:15465486; (TS20, RNA in situ) PMID:15465486; 1 more
- Slc44a5: (TS23, RNA in situ) PMID:21267068
- Zfp750: (TS23, RNA in situ) PMID:21267068
- Gzmn: (TS23, RNA in situ) PMID:21267068
- Them4: (TS23, RNA in situ) PMID:21267068
- Cyb561a3: (TS23, RNA in situ) PMID:21267068
- Ap3m2: (TS23, RNA in situ) PMID:21267068
- Mindy3: (TS23, RNA in situ) PMID:21267068
- Csn1s2a: (TS23, RNA in situ) PMID:21267068
- Pik3cd: (TS23, RNA in situ) PMID:21267068
- Lilra5: (TS23, RNA in situ) PMID:21267068
- Hsp90aa1: (TS23, RNA in situ) PMID:21267068
- Tubb4a: (TS23, RNA in situ) PMID:21267068
- Adam4 (a disintegrin and metallopeptidase domain 4): (TS23, RNA in situ) PMID:21267068
- Sorbs1: (TS23, RNA in situ) PMID:21267068
- Trpa1: (TS23, RNA in situ) PMID:21267068
- Npdc1: (TS23, RNA in situ) PMID:21267068
- Noc3l (NOC3 like DNA replication regulator): (TS23, RNA in situ) PMID:21267068
- Gabrb3: (TS23, RNA in situ) PMID:21267068
- Ngly1: (TS23, RNA in situ) PMID:21267068
- Irx2: (TS21, RNA in situ) PMID:15253936
- Eepd1 (endonuclease/exonuclease/phosphatase family domain containing 1): (TS21, RNA in situ) PMID:16139508
- Prdm12: (TS23, RNA in situ) PMID:21267068
- Runx1: (TS21, RNA in situ) PMID:7647375; (TS21, RNA in situ) PMID:15253936; 2 more
- Lrsam1: (TS23, RNA in situ) PMID:21267068
- Taco1: (TS23, RNA in situ) PMID:21267068
- Pou4f1: (TS21, RNA in situ) PMID:15253936; (TS23, RNA in situ) PMID:21267068
- App: (TS21, RNA in situ) PMID:11032903; (TS17, immunohistochemistry) PMID:8207383; 1 more
- Zmat4: (TS23, RNA in situ) PMID:21267068
- Disp2: (TS23, RNA in situ) PMID:21267068
- Csdc2: (TS23, RNA in situ) PMID:21267068
- Esyt1 (extended synaptotagmin-like protein 1): (TS23, RNA in situ) PMID:21267068
- 5031439G07Rik: (TS23, RNA in situ) PMID:21267068
- Atp6v1b2: (TS23, RNA in situ) PMID:21267068
- Clcn6: (TS23, RNA in situ) PMID:21267068
- Ifi44l: (TS23, RNA in situ) PMID:21267068
- Trim36: (TS23, RNA in situ) PMID:21267068
- Vti1b: (TS23, RNA in situ) PMID:21267068
- Nrn1: (TS23, RNA in situ) PMID:21267068
- Brd8 (bromodomain containing 8): (TS23, RNA in situ) PMID:21267068
- Atcay: (TS23, RNA in situ) PMID:21267068
- Pcdhb9: (TS23, RNA in situ) PMID:21267068
- Polr3k: (TS23, RNA in situ) PMID:21267068
- Rnf208: (TS23, RNA in situ) PMID:21267068
- Atrn: (TS23, RNA in situ) PMID:21267068
- Olfm2: (TS23, RNA in situ) PMID:21267068
- Lrig2: (TS17, RNA in situ) PMID:18848646
- Agl: (TS23, RNA in situ) PMID:21267068
- Eya2: (TS20, knock-in reporter) PMID:33715274; (TS17, knock-in reporter) PMID:33715274
- Trappc3: (TS23, RNA in situ) PMID:21267068
- 5730409E04Rik: (TS23, RNA in situ) PMID:21267068
- Cript: (TS23, RNA in situ) PMID:21267068
- Nrg1: (TS16, RNA in situ) PMID:9342050; (TS23, RNA in situ) PMID:21267068; 1 more
- Zfp280d: (TS23, RNA in situ) PMID:21267068
- Ldlrad3: (TS23, RNA in situ) PMID:21267068
- Napb: (TS23, RNA in situ) PMID:21267068
- Tnfrsf21: (TS23, RNA in situ) PMID:21267068
- Ssc5d (scavenger receptor cysteine rich family, 5 domains): (TS23, RNA in situ) PMID:21267068
- Elavl2: (TS23, RNA in situ) PMID:21267068
- Krit1: (TS23, RNA in situ) PMID:21267068
- Ppp1r1a: (TS23, RNA in situ) PMID:21267068
- Btbd3: (TS23, RNA in situ) PMID:21267068
- Cgref1: (TS23, RNA in situ) PMID:21267068
- Prep: (TS23, RNA in situ) PMID:21267068
- Urm1: (TS23, RNA in situ) PMID:21267068
- Stk25 (serine/threonine kinase 25 (yeast)): (TS23, RNA in situ) PMID:21267068
- Unkl: (TS23, RNA in situ) PMID:21267068
- Ret: (TS19, RNA in situ) PMID:12759189; (TS17, RNA in situ) PMID:8306871; 1 more
- Rgs11: (TS23, RNA in situ) PMID:21267068
- Psd: (TS23, RNA in situ) PMID:21267068
- Snrpn: (TS23, RNA in situ) PMID:21267068
- Trak1: (TS23, RNA in situ) PMID:21267068
- Cyfip2: (TS23, RNA in situ) PMID:21267068
- Rabac1: (TS23, RNA in situ) PMID:21267068
- Onecut1 (one cut domain, family member 1): (TS23, RNA in situ) PMID:21267068
- Gpsm2: (TS20, RNA in situ) PMID:12571286
- Jdp2: (TS23, RNA in situ) PMID:21267068
- Igsf21: (TS23, RNA in situ) PMID:21267068
- Sall1: (TS17, RNA in situ) PMID:11231076; (TS16, RNA in situ) PMID:11231076
- Lrfn5 (leucine rich repeat and fibronectin type III domain containing 5): (TS23, RNA in situ) PMID:21267068; (TS17, RNA in situ) PMID:18848646
- AU040320: (TS23, RNA in situ) PMID:21267068
- Zcchc12: (TS23, RNA in situ) PMID:21267068
- Zfp763: (TS23, RNA in situ) PMID:21267068
- Mical3: (TS23, RNA in situ) PMID:21267068
- Rnasek: (TS23, RNA in situ) PMID:21267068
- Shc4: (TS17, RNA in situ) PMID:22948967
- Mir297a-4: (TS23, RNA in situ) PMID:21267068
- Amer3: (TS17, RNA in situ) PMID:20503382
- Gpr173: (TS23, RNA in situ) PMID:21267068
- Psd4 (pleckstrin and Sec7 domain containing 4): (TS23, RNA in situ) PMID:21267068
- Cd200r2: (TS23, RNA in situ) PMID:21267068
- Klhdc2: (TS23, RNA in situ) PMID:21267068
- Scoc: (TS23, RNA in situ) PMID:21267068

Further genes annotated to more specific terms (30):
- Atp6v0d1 (ATPase, H+ transporting, lysosomal V0 subunit D1)
- Atp6v1e1 (ATPase, H+ transporting, lysosomal V1 subunit E1)
- Faah (fatty acid amide hydrolase)
- Fam181b (family with sequence similarity 181, member B)
- Hoxb3 (homeobox B3)
- Larp1 (La ribonucleoprotein 1, translational regulator)
- Lmtk3 (lemur tyrosine kinase 3)
- Map6 (microtubule-associated protein 6)
- Msmo1 (methylsterol monoxygenase 1)
- Npy2r (neuropeptide Y receptor Y2)
- Plp1 (proteolipid protein (myelin) 1)
- Ppef1 (protein phosphatase with EF hand calcium-binding domain 1)
- Prkcd (protein kinase C, delta)
- Prpf18 (pre-mRNA processing factor 18)
- Ptprg (protein tyrosine phosphatase receptor type G)
- Reg3b (regenerating islet-derived 3 beta)
- Rfx5 (regulatory factor X, 5 (influences HLA class II expression))
- Rlig1 (RNA 5'-phosphate and 3'-OH ligase 1)
- Rtn4r (reticulon 4 receptor)
- Rtn4rl1 (reticulon 4 receptor-like 1)
- Sestd1 (SEC14 and spectrin domains 1)
- Skor1 (SKI family transcriptional corepressor 1)
- Slc16a7 (solute carrier family 16 (monocarboxylic acid transporters), member 7)
- Slc25a38 (solute carrier family 25, member 38)
- St8sia1 (ST8 alpha-N-acetyl-neuraminide alpha-2,8-sialyltransferase 1)
- Tfap2a (transcription factor AP-2, alpha)
- Tmeff2 (transmembrane protein with EGF-like and two follistatin-like domains 2)
- Unc5b (unc-5 netrin receptor B)
- Wipi2 (WD repeat domain, phosphoinositide interacting 2)
- Zc2hc1a (zinc finger, C2HC-type containing 1A)

Structure: glossopharyngeal ganglion
Identifier: EMAPA:16795
Parent terms: is a cranial ganglion
Child terms with annotated genes: inferior glossopharyngeal ganglion (63); superior glossopharyngeal ganglion (48)
